X-linked lissencephaly 1
Xenopus tropicalis, Alliance of Genome Resources disease annotations

A lissencephaly characterized by classic lissencephaly and intellectual disability in males that has material basis in mutation in DCX on chromosome Xq23.

Identifier: DOID:0112239
Synonyms: DCX-RELATED DISORDER; lissencephalies type 1; lissencephaly 1; lissencephaly type 1; lissencephaly type 1 due to doublecortin gene mutation; LISX1
Parent terms: is a lissencephaly; is a X-linked monogenic disease
Evidence codes: IEA electronic annotation

Associated genes (1):
- dcx (doublecortin): implicated via orthology, IEA based on DCX (Hsa)
